# Leber congenital amaurosis 12

Organism: Xenopus tropicalis
Source: Alliance of Genome Resources disease annotations
Evidence codes: IEA electronic annotation

A Leber congenital amaurosis that has material basis in mutation in the RD3 gene on chromosome 1q32.

Associated genes (1):
- rd3 (retinal degeneration 3, GUCY2D regulator): implicated via orthology, IEA based on RD3 (Hsa), Rd3 (Mmu)

Identifier: DOID:0110080
Synonyms: LCA12; RD3-RELATED CONDITION; Rod-cone dysplasia 2
Parent terms: is a autosomal recessive disease; is a Leber congenital amaurosis
